Organism: Homo sapiens
Source: Probes & Drugs

Targets (11):
- CHRNA7 (cholinergic receptor nicotinic alpha 7 subunit): biochemical pActivity 7.12
- CHRNA3 (cholinergic receptor nicotinic alpha 3 subunit): biochemical pActivity 7.12
- CHRNA6 (cholinergic receptor nicotinic alpha 6 subunit): biochemical pActivity 7.12
- CHRNB3 (cholinergic receptor nicotinic beta 3 subunit): biochemical pActivity 7.12
- CHRNB4 (cholinergic receptor nicotinic beta 4 subunit): biochemical pActivity 7.12
- CHRNB2 (cholinergic receptor nicotinic beta 2 subunit): biochemical pActivity 7.12
- CHRNA10 (cholinergic receptor nicotinic alpha 10 subunit): biochemical pActivity 7.12
- CHRNA4 (cholinergic receptor nicotinic alpha 4 subunit): biochemical pActivity 7.12
- CHRNA2 (cholinergic receptor nicotinic alpha 2 subunit): biochemical pActivity 7.12
- CHRNA5 (cholinergic receptor nicotinic alpha 5 subunit): biochemical pActivity 7.12
- CHRNA9 (cholinergic receptor nicotinic alpha 9 subunit): biochemical pActivity 7.12

Compound: PD217965
